# PMC7817781-Table 5.XLSX-overlap KO Vs AKT-OVLPup AKT1

Organism: Homo sapiens
Source: Enrichr library Rummagene kinases
Set type: gene sets mined from supplementary tables of open-access papers
Resource: https://rummagene.com/

Genes (823):
ACAD9 ACADSB ACD ADAR ADAT1 ADGRG2 ADGRV1 ADRM1 AFG3L2 AKR1B1 AKR1C1 AKR1C2 AKR1C3 AKR1C4 AKR7A2 AKR7A3 AKR7L ALDOA ALKBH5 ALYREF AMD1 AMDHD2 AMIGO2 AMMECR1 ANKFY1
ANKLE2 ANKRD26 ANKRD52 ANKRD54 ANLN ANXA5 AP1B1 AP1G1 AP2M1 AP5S1 AP5Z1 APOL1 APOL2 ARHGAP11A ARHGAP39 ARHGEF11 ARID1B ARL6IP1 ARMC5 ARMC7 ATAD2 ATAD5 ATF5 ATMIN ATP13A1
ATP6V0B ATP6V0D1 ATP6V1C1 ATXN1L AUNIP AURKA AURKB B3GALT5 B3GALT9 B3GNT7 BAG5 BARD1 BAZ1B BCAR1 BCL2L11 BIRC5 BORA BRCA2 BRD2 BRD8 BRF1 BRIP1 BRIX1 BROX BRPF1
BRPF3 BTAF1 CABLES2 CAPN7 CARD6 CARMIL1 CASP2 CASP8AP2 CBFB CBX6 CCAR1 CCDC137 CCDC138 CCDC150 CCDC6 CCDC97 CCDC9B CCNA2 CCND3 CCNE1 CCNE2 CCNF CD2BP2 CDC25A CDC25B
CDC42SE1 CDC45 CDC5L CDC6 CDCA2 CDCA4 CDCA8 CDH12 CDKN2AIP CDKN2C CDT1 CENPB CENPE CENPF CENPI CENPL CENPN CENPO CENPQ CENPU CEP152 CEP162 CEP72 CEP76 CEP78
CFAP20 CHAF1A CHAF1B CHD4 CHML CHMP1A CHMP3 CHPF2 CIAPIN1 CIC CILK1 CIP2A CIZ1 CKAP2 CLCN7 CLN6 CLSPN CLTA CMC2 CNKSR2 CNOT10 CNP COG8 COL7A1 COMMD4
COMMD5 COPRS COQ9 COX4I1 CPA4 CPAP CPSF1 CPSF6 CROT CSNK2A2 CSPP1 CSTF2T CTCF CTDSP1 CTDSPL CTDSPL2 CYB561A3 CYB561D1 CYB5B CYLD CYP4V2 DBR1 DCAF12 DCLRE1B DCTN1
DCTN5 DDRGK1 DDX19A DDX20 DDX28 DDX3X DDX42 DDX46 DDX5 DGCR8 DGKI DHX35 DHX38 DIDO1 DIPK2A DMWD DNA2 DNAJA1 DNAJC30 DNAJC5 DNAJC9 DNER DOK3 DONSON DROSHA
DSCC1 DSN1 DTL DUSP10 DYNLL2 E2F1 E2F2 E2F3 E2F4 E2F7 EDC4 EEF1D EEIG1 EFR3B EHMT2 EIF4EBP2 EIF5 EMC8 EMILIN2 EML1 ENO1 ENY2 EPB41L4A EPC2 EPHX1
ERCC3 ESCO2 ESPL1 EWSR1 EXO1 EXO5 EXOSC6 F13A1 FAABTP FABP5 FABP5P3 FAM13B FAM168B FAM193A FAM217B FAM222A FAM53C FANCA FANCB FANCI FANCL FBXL19 FBXO42 FBXO43 FBXO5
FGF5 FIGNL1 FILIP1L FKBP15 FOXC1 FOXM1 FOXP4 FOXRED2 FRMD5 FUCA2 FUS FXR2 FZD2 FZD6 FZD8 FZR1 G3BP1 GBA1 GCLM GDF11 GEM GEN1 GET3 GFER GFOD2
GINS1 GINS2 GINS3 GINS4 GMNN GMPPB GOT2 GPATCH8 GPI GPR3 GPR75 GPRIN1 GPX1 GTF3C2 GTF3C4 H2AC7 H2AZ1 H2AZ2 H3-3A H3-5 H3C13 H3C14 H3C15 H3C2 HAUS3
HAUS8 HDAC1 HEATR3 HELLS HELQ HERC6 HEXIM1 HGH1 HJURP HMGA2 HMGN2 HMGN3 HMGXB3 HNRNPM HNRNPUL1 HROB HSF1 IBA57 ICE1 IER5 IFIT3 IGFBP1 IGFBP3 IGFN1 IMMT
IP6K1 IRF2BP1 IRGQ IRS1 ISCA1 JADE2 JRK KARS1 KAT14 KAT7 KATNB1 KBTBD2 KCNH1 KIAA0513 KIAA1755 KIF11 KIF15 KIF1C KIF20A KIF22 KIF24 KIF2C KIF4A KIF4B KIFC1
KLHDC3 KLHL21 KNL1 KNTC1 KPNA2 KRR1 KRT80 L3MBTL2 LCMT2 LIG1 LIN54 LRPAP1 LRRC41 LRRC58 LRRC59 LRRCC1 LSM5 MACO1 MACROH2A1 MAD2L1 MAGEA1 MAGEA10 MAGEA11 MAGEA12 MAGEA2
MAGEA2B MAGEA3 MAGEA4 MAGEA6 MAGEA8 MAGEA9 MAGEA9B MAL2 MAML1 MAP10 MAP3K14 MAP6D1 MAPK7 MARVELD1 MASTL MAT2A MAU2 MBD3 MCM10 MCM2 MCM3 MCM4 MCM7 MCM8 MCMBP
MDM2 MED10 MED22 MED29 MEPCE MFSD11 MFSD12 MGRN1 MIGA2 MIMS1 MISP MKNK1 MMGT1 MPHOSPH6 MPHOSPH9 MPP4 MRPL35 MRPS30 MRTFB MSH2 MSH6 MTFR2 MTRR MYH15 MYL6
NAPA NASP NBN NCAPH NCBP1 NCDN NCOA5 NDC80 NDUFAF6 NDUFS6 NEIL3 NEMP1 NEU1 NFATC2IP NIF3L1 NIP7 NOB1 NONO NPLOC4 NQO1 NSRP1 NT5DC3 NUAK1 NUP155 NUP214
NUP58 NUP62 NUP85 NUP93 NUSAP1 NUTF2 OBI1 OGFOD1 OGFR ORC1 ORC5 ORC6 OSR1 OXCT1 PABIR1 PABIR2 PANK2 PAQR4 PAXBP1 PBK PCBP2 PCDH9 PCNA PDF PDPR
PDRG1 PEBP1 PGBD1 PGBD2 PHAF1 PHF19 PHF20L1 PIEZO1 PIGQ PIK3R1 PIK3R3 PITRM1 PKD2 PKM PKMYT1 PLAGL2 PLEKHA3 PLK4 PMM2 PNMA1 PODXL POLA1 POLE POLE3 POLQ
POLR1A POLR2C POLR2E POLR3H POM121 POM121B POM121C POMK POP1 PPCDC PPM1D PPP1R10 PPP4R1 PRC1 PRICKLE1 PRKAA1 PRKAB1 PRKRIP1 PRMT7 PSKH1 PSMB2 PSMC3IP PTCD3 PTDSS1 PTGER4
PUF60 PXN PYCR3 R3HCC1L R3HDM1 RAB11FIP3 RAB21 RAB35 RABL6 RACGAP1 RAD1 RAD51 RAD51D RAD54B RAD54L RADX RALY RANBP10 RANBP6 RANGAP1 RASSF1 RBBP6 RBBP8 RBL1 RBM12
RBM25 RBM3 RBMX RCC1 RCOR1 RECQL4 REEP4 RFC1 RFC4 RFC5 RFWD3 RHOBTB2 RIF1 RIPK1 RMI1 RMND1 RNF103-CHMP3 RNF152 RNF167 RNF34 RNF40 RPA1 RPA2 RPL8 RPP25
RPRD2 RPS14 RPS5 RPS6KA1 RPUSD1 RRP36 RTF1 RTKN2 RTN1 S100A10 S100A2 S100A3 S100A4 SACK1D SAP18 SAR1A SCAF1 SCAF8 SCAMP5 SCAND1 SDHA SEC16A SELENOT SEMA7A SENP1
SEPHS1 SERPINB8 SERTAD4 SETD1A SETD6 SF3A2 SF3B3 SF3B4 SFN SFPQ SFXN5 SGK1 SHC3 SHCBP1 SHMT1 SIVA1 SKA3 SKP2 SLAMF7 SLBP SLC16A3 SLC25A10 SLC25A38 SLC25A39 SLC35E3
SLC35E4 SLC38A10 SLC38A7 SLC4A2 SLC52A1 SLC52A2 SLC66A1 SLC67A2 SLC7A11 SLC7A6 SLC9A2 SLCO1B1 SLCO1B3 SLCO1B7 SLTM SMARCD1 SMC1A SMC4 SMCR8 SMG5 SMG6 SMG9 SMYD4 SNAP29 SOCS4
SPATA33 SPC25 SPECC1L SPHK1 SPHK2 SPNS2 SPRY1 SRD5A1 SRSF1 SRSF3 SRSF5 SRSF6 SS18 SSX2IP ST6GALNAC5 STIL STMN1 STON2 SUGT1 SUPT4H1 SUPT5H SUPT6H SUZ12 TACSTD2 TAF1C
TAOK2 TBC1D2 TBC1D24 TBCC TCF19 TCF25 TCHP TENT4A TET2 TGS1 THAP11 THAP7 THEM6 THOC1 THOC5 THOP1 TICRR TIGD5 TIMELESS TJAP1 TK1 TMEM106C TMEM115 TMEM116 TMEM200B
TMEM201 TMEM208 TMEM222 TMEM250 TMEM64 TMPPE TNFRSF12A TNFRSF19 TNS1 TOE1 TONSL TOP2A TOP3A TOPBP1 TOR1A TPGS2 TPI1 TPX2 TRA2A TRA2B TRAIP TRAPPC2L TRIM24 TRIM26 TRIM33
TRIM59 TRIP13 TRIR TRMT61A TROAP TRPM7 TST TTF2 TXLNA TXNL4B TYMS U2AF2 UAP1L1 UBA52 UBAP2L UBE2A UBE2C UBP1 UCK1 UCN2 UHRF1 ULBP1 ULBP2 ULBP3 UMPS
UPF1 UPF2 UPF3B URM1 USB1 USF2 USP1 USP10 USP14 USP37 USP39 UTP23 UTP4 VAC14 VAPB VEGFC VGLL4 VIM VPS18 VPS35 VPS4A VRK2 WDR33 WDR37 WDR62
WDR76 WDR81 WTAP WWP2 XRCC2 XYLB YLPM1 YWHAQ ZBTB1 ZBTB35 ZC3H18 ZC3H4 ZC3H7A ZC3HAV1 ZDHHC14 ZDHHC7 ZFR ZFX ZMYM4 ZMYND11 ZNF180 ZNF260 ZNF267 ZNF324 ZNF324B
ZNF326 ZNF346 ZNF367 ZNF398 ZNF445 ZNF451 ZNF551 ZNF557 ZNF558 ZNF622 ZNF629 ZNF644 ZNF646 ZNF707 ZNF770 ZNF777 ZNF836 ZNF841 ZNF880 ZNRF3 ZSCAN25 ZWILCH ZWINT

Study: PMC7817781
